Organism: Homo sapiens
Source: Harmonizome
curated annotations of genes with biological processes

ENDOG, LIG3, METTL4, SSBP1 (regulation of mitochondrial DNA replication; Any process that modulates the rate, frequency or extent of the process in which new strands of DNA are synthesized in the mitochondrion. (Gene Ontology, GO_0090296))
PDCD10, STK25 (hydrogen peroxide-mediated programmed cell death)
SLC11A2 (lead ion transport; The directed movement of lead (Pb) ions into, out of or within a cell, or between cells, by means of some agent such as a transporter or pore. (Gene Ontology, GO_0015692))
CAPRIN1, G3BP1, G3BP2, STYXL1, UBAP2L, USP10 (regulation of stress granule assembly)
ROBO1, ROBO2 (regulation of negative chemotaxis; Any process that modulates the frequency, rate or extent of the directed movement of a motile cell or organism towards a lower concentration in a concentration gradient of a specific chemical. (Gene Ontology, GO_0050923))
SLC25A33, SLC25A36 (pyrimidine nucleotide import into mitochondrion; The directed movement of a pyrimidine nucleotide across the mitochondrial outer membrane into the mitochondria. (Gene Ontology, GO_1990519))
ENG, WNT7B (central nervous system vasculogenesis; The differentiation of endothelial cells from progenitor cells during blood vessel development, and the de novo formation of blood vessels and tubes in the central nervous system. The capillary endothelial cells in the brain are specialized to form the blood-brain barrier. (Gene Ontology, GO_0022009))
CD209, CLECL1 (B cell adhesion)
MAP2, TTBK2 (negative regulation of microtubule binding)
INSM1 (adrenal chromaffin cell differentiation; The process in which a relatively unspecialized cell acquires specialized structural and/or functional features of an adrenal chromaffin cell. An adrenal chromaffin cell is a neuroendocrine cell that stores epinephrine secretory vesicles. (Gene Ontology, GO_0061104))
SLC1A4, SLC38A4, SLC38A5, SLC3A2, SLC7A8 (L-alanine transmembrane transport)
NOS1 (trans-synaptic signaling by nitric oxide)
TNNT3 (regulation of calcium-dependent ATPase activity)
APAF1, EME1, FBH1, MUS81, SLX4, SMC1A (response to DNA damage checkpoint signaling; A process that acts directly to delay or stop progression through the cell cycle in response to signals generated as a result of DNA damage checkpoint signaling; contributes to a DNA damage checkpoint. (Gene Ontology, GO_0072423))
TMEM108 (postsynaptic specialization organization)
ANLN, LRCH3, RTKN, WDPCP (septin cytoskeleton organization; A process that is carried out at the cellular level which results in the assembly, arrangement of constituent parts, or disassembly of cytoskeletal structures comprising septin complexes and their associated proteins. (Gene Ontology, GO_0032185))
SLC25A51, SLC25A52 (NAD transmembrane transport)
GOT1, PCK1, PCK2, PGPEP1 (glycerol biosynthetic process; The chemical reactions and pathways resulting in the formation of glycerol, 1,2,3-propanetriol, a sweet, hygroscopic, viscous liquid, widely distributed in nature as a constituent of many lipids. (Gene Ontology, GO_0006114))
ACTG1, CDH5, F11R, TJP1 (protein localization to bicellular tight junction; A process in which a protein is transported to, or maintained in, a location within a tight junction. (Gene Ontology, GO_1902396))
ABCA7, CLN3, COLEC12, EMP2, FA2H, FLOT1 (plasma membrane raft organization; A process that is carried out at the cellular level which results in the assembly, arrangement of constituent parts, or disassembly of plasma membrane rafts. (Gene Ontology, GO_0044857))
FGF10, GPR157, HES1, METTL14, METTL3, STAT3 (radial glial cell differentiation; The process in which neuroepithelial cells of the neural tube give rise to radial glial cells, specialized bipotential progenitors cells of the brain. Differentiation includes the processes involved in commitment of a cell to a specific fate. (Gene Ontology, GO_0060019))
ATP5IF1, HAX1, PRKN, PARL, PINK1, SREBF1 (regulation of protein targeting; Any process that modulates the frequency, rate or extent of protein targeting. (Gene Ontology, GO_1903533))
MPC1, MPC1L, MPC2, SLC16A3, SLC16A7 (pyruvate transmembrane transport; The directed movement of pyruvate across a membrane. (Gene Ontology, GO_1901475))
ABCB10, HSPD1 (mitochondrial unfolded protein response)
ATP13A2 (spermine transmembrane transport)
APLF, HMGB1, PARP3, RAD51 (regulation of DNA ligation; Any process that modulates the frequency, rate or extent of DNA ligation, the re-formation of a broken phosphodiester bond in the DNA backbone, carried out by DNA ligase. (Gene Ontology, GO_0051105))
EXOSC10, ZCCHC7 (nuclear polyadenylation-dependent snRNA catabolic process)
TERT (RNA-templated transcription; The cellular synthesis of RNA on a template of RNA. (Gene Ontology, GO_0001172))
CEACAM1, JAGN1 (granulocyte colony-stimulating factor signaling pathway; A series of molecular signals initiated by the binding of the cytokine granulocyte colony-stimulating factor (G-CSF) to a receptor on the surface of a cell, and ending with regulation of a downstream cellular process, e.g. transcription. G-CSF binds to the receptor (CSF3R). (Gene Ontology, GO_0038158))
ZC3H14 (negative regulation of mRNA polyadenylation; Any process that stops, prevents or reduces the frequency, rate or extent of mRNA polyadenylation. (Gene Ontology, GO_1900364))

Collection: GO Biological Process Annotations 2023
